Curated Gene Ontology annotations of one organism
Evidence codes: ISS sequence or structural similarity

alcohol dehydrogenase (NAD+) activity (molecular function, GO:0004022)
- ADH1 (Alcohol dehydrogenase 1): enables, ISS
- ADH2 (Alcohol dehydrogenase 2): enables, ISS

Organism: Ceratitis cosyra
